microRNA set: PRKAR2B
Species: Homo sapiens
Database: miEAA, miRTarBase mature

microRNAs (1):
hsa-miR-590-3p
